GO term: cell fate specification
Species: Caenorhabditis elegans
Database: Gene Ontology annotations
Description: The cellular developmental process involved in cell fate commitment in which the cell is designated to follow a developmental path, unless they receive extrinsic cues that direct an alternative fate.
Identifier: GO:0001708
Parent terms: is a cellular developmental process; part of cell fate commitment
Child terms with annotated genes: endodermal cell fate specification (17); ectodermal cell fate specification (1); mesodermal cell fate specification (14); epidermal cell fate specification (7); neuroblast fate specification (4); glial cell fate specification (1); muscle cell fate specification (7); myoblast fate specification (2); neuron fate specification (27); cell fate specification involved in pattern specification (4); vulval cell fate specification (11)
Aspect: biological process
Evidence codes: IBA biological aspect of ancestor; IDA direct assay; IEA electronic annotation; IGI genetic interaction; IMP mutant phenotype

Genes annotated directly (61):
- adm-4 (Disintegrin and metalloproteinase domain-containing protein 17 homolog): involved in, IGI with sup-17 (results in specification of Z4.aaa; results in specification of Z1.ppp) PMID:16197940
- aha-1 (Aryl hydrocarbon receptor nuclear translocator homolog): involved in, IMP PMID:14757639
- apr-1 (Adenomatous polyposis coli protein;Adenomatous polyposis coli protein-related protein 1): involved in, IGI with bar-1 PMID:10766743; IMP PMID:10766743; IBA
- bar-1 (Beta-catenin/armadillo-related protein 1): involved in, IMP PMID:9716532
- bet-1 (Bromodomain-containing protein bet-1): involved in, IGI with mys-1 PMID:20181741
- bnc-1 (Basonuclin zinc finger protein homolog): involved in, IMP (occurs in motor neuron) PMID:28056346
- ceh-22 (Homeobox domain-containing protein;Homeobox protein ceh-22): involved in, IGI with hlh-2 (results in specification of distal tip cell (sensu Nematoda)) PMID:19376107; IDA (results in development of hermaphrodite distal tip cell) PMID:24346701
- cfi-1 (AT-rich interactive domain-containing protein cfi-1): involved in, IMP (occurs in motor neuron) PMID:28056346
- cwn-1 (Protein Wnt-1): involved in, IGI with dsh-2 PMID:19389360; IEA
- die-1 (C2H2-type domain-containing protein): involved in, IMP (occurs in ASE) PMID:20923973
- dsh-2 (DiSHevelled related): involved in, IGI with cwn-1 PMID:19389360; IMP PMID:19389360
- egl-13 (HMG box domain-containing protein;Transcription factor egl-13): involved in, IMP PMID:17942488
- egl-18 (Putative transcription factor egl-18): involved in, IMP PMID:12399309; IGI with elt-6 (occurs in seam cell) PMID:23633508
- egl-27 (Egg-laying defective protein 27;GATA-type domain-containing protein): involved in, IMP PMID:9927605
- egl-38 (Paired box protein 5 homolog): involved in, IMP PMID:9374390
- egl-5 (Homeobox protein egl-5): involved in, IMP PMID:18505863; IMP PMID:1879361; IMP PMID:8101474
- eor-1 (C2H2-type domain-containing protein;Zinc finger protein): involved in, IMP PMID:12130541
- fog-3 (Anti-proliferative protein domain-containing protein): involved in, IMP (occurs in germ cell; results in specification of sperm) PMID:7713418
- fos-1 (Transcription factor fos-1): involved in, IMP PMID:17942488
- glp-1 (glp-1/Notch intracellular domain): involved in, IGI with lin-12 PMID:1769331; IEA
- hlh-2 (Helix-loop-helix protein hlh-2): involved in, IMP PMID:11076762; IMP PMID:14701877; IMP PMID:15282161; IMP (results in specification of distal tip cell (sensu Nematoda)) PMID:19376107
- hmg-1.2 (High mobility group protein 1.2): involved in, IMP PMID:10197987
- ksr-1 (Kinase suppressor of Ras A): involved in, IGI with let-60 PMID:8521514
- lag-1 (Suppressor of hairless protein homolog): involved in, IMP PMID:1769331
- lag-2 (Protein lag-2): involved in, IMP PMID:14701877; IMP PMID:15282161; IMP PMID:1769331; IEA; 1 more
- lim-4 (LIM/homeobox protein lim-4): involved in, IMP PMID:10421632
- lin-11 (Protein lin-11): involved in, IMP PMID:11546744
- lin-12 (lin-12/Notch intracellular domain): involved in, IGI with glp-1 PMID:1769331; IMP PMID:2736627; IMP PMID:6616618; IMP PMID:8343960; 1 more
- lin-25 (Protein lin-25): acts upstream of or within positive effect, IMP PMID:11063686 | involved in, IMP PMID:2881214; IMP PMID:7867931
- lin-28 (Protein lin-28): involved in, IMP PMID:9054503
- lin-29 (C2H2-type domain-containing protein;Zinc finger transcription factor lin-29): involved in, IMP PMID:11114514
- lin-44 (Abnormal cell lineage protein 44): involved in, IEA
- lin-45 (Raf homolog serine/threonine-protein kinase): involved in, IMP PMID:11861555
- lin-49 (Protein lin-49): involved in, IMP (occurs in ASE) PMID:20923973
- lin-53 (putative histone-binding protein lin-53): involved in, IMP PMID:17506990
- lsy-12 (Histone acetyltransferase lsy-12): involved in, IMP (occurs in ASE) PMID:20923973
- lsy-13 (ING family member lsy-13): involved in, IMP (occurs in ASE) PMID:20923973
- lsy-2 (Zinc finger protein lsy-2): involved in, IMP PMID:26050091
- mab-9 (T-box protein 12): involved in, IMP PMID:10716947; IMP PMID:2606353; IMP (occurs in motor neuron) PMID:28056346; IBA
- mes-1 (Protein mes-1): involved in, IMP PMID:11003841
- mex-3 (Growth-regulating factor;K Homology domain-containing protein): involved in, IMP PMID:8861905
- mys-1 (Histone acetyltransferase Tip60 homolog): involved in, IGI with mys-2 PMID:20181741; IMP PMID:20181741
- mys-2 (Histone acetyltransferase): involved in, IGI with mys-1 PMID:20181741; IGI with bet-1 PMID:20181741; IMP PMID:20181741
- osm-11 (Notch ligand osm-11): involved in, IMP PMID:18700817
- par-5 (14-3-3 domain-containing protein;14-3-3-like protein 1): involved in, IMP PMID:11784094
- pop-1 (Protein pop-1): involved in, IMP (occurs in seam cell) PMID:23633508
- pos-1 (RNA-binding protein pos-1): involved in, IMP PMID:9834181
- rba-1 (putative histone-binding protein rba-1): involved in, IMP PMID:17506990
- sel-12 (Presenilin sel-12): involved in, IMP PMID:11518514
- sem-4 (Spalt-like protein sem-4): involved in, IEA
- sin-3 (Paired amphipathic helix protein sin-3): involved in, IMP PMID:17506990
- skn-1 (BZIP domain-containing protein;Protein skinhead-1): involved in, IMP PMID:8861906
- sup-17 (Disintegrin and metalloproteinase domain-containing protein 10 homolog): involved in, IGI with adm-4 (results in specification of Z4.aaa; results in specification of Z1.ppp) PMID:16197940
- tbx-2 (T-box protein 2): involved in, IMP PMID:18505863; IBA
- tir-1 (ADP-ribosyl cyclase/cyclic ADP-ribose hydrolase;NAD(+) hydrolase tir-1;Sterile alpha and TIR motif-containing protein 1): involved in, IMP (results in specification of AWC-OFF) PMID:15625192
- unc-3 (Transcription factor unc-3): involved in, IMP (occurs in motor neuron) PMID:28056346
- unc-4 (Homeobox protein unc-4): involved in, IMP (occurs in motor neuron) PMID:28056346
- unc-55 (Nuclear hormone receptor unc-55): involved in, IMP (occurs in motor neuron) PMID:28056346
- utx-1 (JmjC domain-containing protein): involved in, IMP (occurs in hermaphrodite somatic gonadal cell) PMID:24346701
- vab-7 (Homeobox protein vab-7): involved in, IMP (occurs in motor neuron) PMID:28056346
- vrk-1 (Serine/threonine-protein kinase VRK1): involved in, IMP PMID:19679119

Genes annotated directly: involved in, IEA; IBA (8):
- cpg-24 (Chondroitin sulfate proteoglycan 4)
- dsl-1 (Delta-like protein dsl-1)
- dsl-2 (Delta-like protein)
- dsl-3 (Delta-like protein)
- dsl-5 (Delta-like protein)
- dsl-6 (Delta-like protein)
- dsl-7 (Delta-like protein)
- Y41D4B.6 (uncharacterized protein)

Genes annotated directly: involved in, IBA (20):
- mls-1 (T-box transcription factor mls-1)
- sea-1 (T-box transcription factor 18)
- tbx-11 (Putative T-box protein 11)
- tbx-30 (Putative T-box protein 30/42)
- tbx-31 (Putative T-box protein 31)
- tbx-32 (Putative T-box protein 32)
- tbx-33 (Putative T-box protein 33)
- tbx-34 (Putative T-box protein 34)
- tbx-35 (T-box transcription factor tbx-35)
- tbx-36 (Putative T-box protein 36)
- tbx-37 (T-box protein 37)
- tbx-38 (T-box protein 38)
- tbx-39 (Putative T-box protein 39)
- tbx-40 (Putative T-box protein 40)
- tbx-41 (Putative T-box protein 41)
- tbx-42 (Putative T-box protein 30/42)
- tbx-43 (T-box domain-containing protein)
- tbx-7 (Putative T-box protein 7)
- tbx-8 (T-box transcription factor tbx-8)
- tbx-9 (T-box transcription factor tbx-9)

Further genes annotated to more specific terms (68):
- bed-3 (Zinc finger BED domain-containing protein 3)
- ceh-12 (Homeobox domain-containing protein;Homeobox protein ceh-12)
- ceh-16 (Homeobox protein engrailed-like ceh-16)
- ceh-20 (Homeobox protein ceh-20)
- ceh-34 (Homeobox protein ceh-34)
- ceh-36 (Homeobox protein ceh-36)
- ceh-37 (Homeobox domain-containing protein;Homeobox protein ceh-37)
- ceh-51 (Homeobox protein ceh-51)
- cwn-2 (Protein Wnt-2)
- dep-1 (Receptor-type tyrosine-protein phosphatase dep-1)
- drag-1 (Repulsive guidance molecule B homolog drag-1)
- egl-46 (Transcription factor egl-46)
- elt-1 (GATA-type domain-containing protein;Transcription factor elt-1)
- end-1 (GATA-type domain-containing protein)
- end-3 (GATA-type domain-containing protein)
- eya-1 (Protein phosphatase eya-1)
- fax-1 (Nuclear hormone receptor family member fax-1)
- fkh-2 (Forkhead box protein fkh-2)
- fozi-1 (Formin-homology and zinc finger domains protein 1)
- hlh-14 (Helix-loop-helix protein 14)
- hlh-34 (Helix-loop-helix 34)
- hlh-8 (Twist-related protein)
- hpl-2 (Chromobox protein homolog hpl-2)
- let-23 (Receptor tyrosine-protein kinase let-23;receptor protein-tyrosine kinase)
- let-381 (Forkhead box protein F)
- let-60 (Ras protein let-60)
- let-765 (Protein strawberry notch homolog)
- lim-7 (LIM/homeobox protein lim-7)
- lin-22 (Helix-loop-helix protein lin-22)
- lin-32 (Protein lin-32)
- lin-41 (Protein lin-41)
- lin-59 (putative histone-lysine N-methyltransferase lin-59)
- lip-1 (Dual specificity protein phosphatase lip-1)
- lit-1 (Serine/threonine kinase NLK)
- med-1 (GATA-type domain-containing protein)
- med-2 (GATA-type domain-containing protein)
- mig-14 (Protein wntless homolog)
- mig-32 (Polycomb group RING finger protein 3 homolog mig-32)
- mig-5 (Segment polarity protein dishevelled homolog mig-5)
- mom-1 (Protein-serine O-palmitoleoyltransferase porcupine)
- mom-2 (Protein mom-2)
- mom-4 (Mitogen-activated protein kinase kinase kinase mom-4)
- mom-5 (Protein mom-5)
- pag-3 (Zinc finger protein GFI1 homolog pag-3)
- pat-2 (Integrin alpha pat-2)
- pat-3 (Integrin beta pat-3)
- pax-3 (Paired box protein 3 homolog)
- pha-2 (Homeobox protein HEX homolog pha-2)
- pha-4 (Defective pharyngeal development protein 4)
- ref-1 (Regulator of fusion ref-1)
- ref-2 (Zinc finger transcription factor ref-2)
- sem-2 (Transcription factor sem-2)
- sop-2 (Polycomb protein sop-2;SAM domain-containing protein)
- sor-3 (Sop-2-related protein 3)
- sox-2 (HMG box domain-containing protein;Transcription factor sox-2)
- spat-3 (E3 ubiquitin-protein ligase RING2 homolog spat-3)
- src-1 (Tyrosine protein-kinase src-1)
- sys-1 (Beta-catenin homolog sys-1)
- tap-1 (TGF-beta-activated kinase 1 and MAP3K7-binding protein 1)
- tln-1 (FERM domain-containing protein;I/LWEQ domain-containing protein;Talin central domain-containing protein)
- ttx-1 (Homeobox protein ttx-1)
- unc-42 (Homeobox protein unc-42)
- unc-62 (Homeobox protein unc-62)
- unc-86 (Transcription factor unc-86)
- wrm-1 (Armadillo repeat-containing protein wrm-1)
- zag-1 (Zinc finger E-box-binding homeobox protein zag-1)
- ztf-11 (Zinc finger protein ztf-11)
- ztf-6 (Zinc finger protein ztf-6)
